THAP10 (THAP domain containing 10)
Homo sapiens, ChEA3 tissue library, circulatory

Content: genes co-expressed with the factor in samples of this tissue

Co-expressed genes (300):
AC009065.1, NUTF2P2, ZNF726, PAICSP1, SUMO1P2, SLC25A51P3, BUB1B-PAK6, USP12PX, SCGB2A2, CDC42P4, CTD-2325K12.1, RP11-40G16.1, ARL6IP1P1, SETP16, MTND6P3, RP11-613F7.1, CTD-2060C23.1, CBX1P1, RP11-255B23.1, PAK5, RAB6D, BMS1P9, GPR61, AL590762.6, CTC-512J14.7,
CTD-2515H24.1, RP11-428P16.3, CDC42P3, CRB2, NPM1P11, RPL21P121, SETP9, BMS1P13, KHDRBS2, GPX1P2, VAX1, AC136616.1, FSCN1P1, OSTCP1, SETP4, RP11-244N20.7, RPL7P20, RP11-8J23.1, CYP4F62P, ZNF962P, RPL31P58, RPSAP26, ACTBP11, CLEC4C, SEC14L3,
BMS1P11, RP11-849F2.10, RP11-730G20.2, AC018463.4, RP11-244J10.1, FOXI2, RP11-290L1.4, ZFP2, RBMY2FP, PP2D1, AC069282.6, ACTBP9, RP11-324H7.1, APOF, AC016582.2, PPP1R27, AGBL2, DPPA2, RPL21P127, RLIMP2, ACTBP7, CTD-2290C23.2, TMEM150B, ACTG1P21, RP11-43P5.1,
KNG1, AL356289.1, RAB39A, RP5-961K14.2, RP11-15H20.8, HNRNPKP3, CTD-3105H18.14, LRTM3, GLRA1, CDC27P1, ACTBP8, AC004692.5, RP11-292B8.2, RP11-12M9.4, RPS11P6, C20orf144, TERB2, CPHL1P, MTND4P30, AC083899.1, FAM9B, RAG1, NBEAP1, TCAM1P, TM4SF20,
C19orf67, AC002310.17, GCNT7, CDK7P1, CCNI2, ACTBP2, ARL5C, RP11-350G24.2, ZNF90P3, MTCO1P53, AC069542.1, GAL, SLC10A1, LANCL3, RP11-680E19.1, RP11-365F18.3, FAM110B, OR1AB1P, BOLA2P2, NCR1, EIF5AL1, ADARB2, TMEM69, COA6, FERP1,
RUNDC3B, AJAP1, SIGLEC14, USP29, ESRRB, AC138517.6, PRLHR, SIPA1L3, RP11-428G5.7, GSTZ1, RPS12P26, OR7E162P, RP11-889L3.1, MAX, PCSK2, RP11-451G4.2, SLC71A2, GALNT9, STX1B, GOLGA6L6, GPX1P1, IL12B, TAFA2, TUBAP2, FAR2P1,
PNPO, RFXAP, RP1-190J20.2, FGD5P1, CTD-2583A14.10, DLK2, NKX3-1, AC025335.1, IQCK, CTD-2192J16.17, ADH6, RP11-266I3.1, MTFMT, LRTM1, GLB1L2, RP11-1223D19.2, PPM1N, TTC39C, HSPB9, SHC1P2, TUNAR, HMGA1P1, LRRD1, DCAKD, TTLL2,
MTND1P10, HARBI1, GABBR2, MEI4, ANKRD36BP1, RNF222, WDR36, NPAP1P2, PHF7, RAP2B, RPS3AP46, KCNIP4, RGS16, RPS13P2, ARF6, SWSAP1, GAL3ST4, POTEI, RP11-354K4.1, FXN, OTUD6A, GRIN2A, HOATZ, AC006509.7, CHST9,
AGBL3, DUS4L, FAM124A, ITPRIPL1, DHX33, DMRTA1, BICDL2, LYSMD1, DCD, CTD-2369P2.12, SLC60A2P1, HNF4A, TBXA2R, NANOGP1, ASXL3, RP11-462B18.1, UBTFL9, CFAP157, NKPD1, PDGFA, CYP8B1, ABC13-47656900H15.1, CNOT9, ARID3A, RP11-872D17.8,
SLC24A2, GBP1P1, TUSC1, CAPN12, CDH17, ZDHHC8BP, CEPT1, CTC-543D15.1, PPP2R2C, PRSS8, TRA2A, TBP, RPL7P32, ZNF99, RPL23AP87, RP11-24B13.2, NUFIP1P1, MALSU1, RP11-209M4.1, MSANTD1, RP11-358L22.2, BTN3A2, RP1-34L19.1, MOCS3, PRRT2,
NOG, UNGP1, APOOL, ACTMAP, RP13-93L13.2, FFAR4, SMPDL3B, EEF1A1P31, PSMD4P1, ERICH3, ZC3HAV1, SLC25A48, RHOXF2, GDNF, LRRC7, ZNF285, NUP214, PGBD5, TNFRSF13C, VCF1, ODAPH, GP2, PIM2, SPC24, TIMM22,
KLHL35, CTB-134H23.3, NHSL1, CTD-2369P2.10, SHISA2, ZNF280C, HOMEZ, IGHVII-20-3, DDX52, SIX3, SLC35F1, HMGN2P17, NUDT19, CCT6B, CNKSR2, MIXL1, FKBP1C, KLRA1P, PLD5, ARHGEF26, LYPD5, CNDP1, PCDHA5, RPS6KA6, GJD2
